microRNA set: GO0001515 opioid peptide activity
Species: Mus musculus
Database: miEAA, miRWalk GO mature

microRNAs (1):
- mmu-miR-324-3p
